Organism: Homo sapiens
Source: RegNetwork

Targets (323):
ABTB3, ADCY10, AHCTF1, AIFM1, ALX3, ALX4, ANGPTL5, APOLD1, ARHGAP35, ARHGAP36, ASB16-AS1, ASIC1, ASIC2, ASIC4, ATF3, ATP1B4, ATP5MC1, ATP6V1C2, BBX, BHLHE22, BTBD9, CA10, CAMKV, CAMSAP2, CBLB,
CCDC141, CCDC149, CDH2, CDK16, CDKN2C, CHRM2, CNN3, CNTN4, COL4A5, COLCA1, CORO2B, COX7A2, CPED1, CREBBP, CRH, CRHR1, CTTNBP2, CTXN3, CXorf38, CYB561D1, CYP26C1, DDN, DHX57, DLG2, DNAJC14,
DNASE1L3, DPP10-AS1, ECPAS, EEIG2, EIF4G3, ELAPOR1, ELP4, ENOPH1, EP300, EPHA1, EQTN, ERBIN, ERG, ESR1, ETV1, FAM131B, FAM237A, FAT1, FBXO36, FBXW7, FGF13, FHDC1, FLJ12825, FOXA1, FOXO1,
FRY, FYN, FZD5, GABRA6, GADD45A, GALNT7, GK, GPR65, GRIA1, HECTD4, HIF1A, HNRNPUL1, HOXA3, HOXA4, HOXB3, HOXB5, HOXC4, IFT70A, IGF2BP1, IGIP, IGSF21, IKZF3, INS, INS-IGF2, IPO13,
IRAK1, IZUMO1, JAK2, KCNQ5-AS1, KIRREL3-AS3, KLHL13, KRT10-AS1, KRT80, KRT84, KYNU, LHFPL1, LIMA1, LIMCH1, LINC00332, LINC00466, LINC00592, LINC00887, LINC00992, LINC01122, LINC01545, LINC01968, LINC02026, LIPN, LMNB1, LMO3,
LMO4, LOC100289230, LOC100507351, LRFN5, LRRC4C, LY75, LY75-CD302, LYRM1, LYRM9, MAB21L2, MAF, MAP2K4P1, MAPRE2, MARCKS, MBNL2, MCU, MEP1A, METTL6, MFSD11, MIR1197, MIR1306, MIR1915, MIR1915HG, MIR198, MIR216B,
MIR299, MIR3148, MIR3158-1, MIR323A, MIR329-1, MIR329-2, MIR3618, MIR3668, MIR379, MIR380, MIR3974, MIR411, MIR4297, MIR4471, MIR4485, MIR4516, MIR548F3, MIR617, MIR718, MIR758, MIR9-3HG, MIR935, MKLN1, MLLT10, MORF4L2,
MOXD1, MTRNR2L8, MTUS1, NBAT1, NCDN, NDUFC1, NECTIN3, NECTIN3-AS1, NELL2, NETO1, NEUROD1, NFE2, NGDN, NINJ2, NKX2-1, NMNAT2, NNAT, NPAS3, NPVF, NR2F1-AS1, NRG1, NTM, NYAP2, ONECUT2, OPN5,
OR13C8, OR13D1, OR1I1, OR1N2, OR52R1, OR6B1, OR8D2, OTX2, PAK3, PALM2AKAP2, PBX3, PCDH18, PCDH7, PCDH9, PCDHB18P, PCDHGA1, PCDHGA12, PCDHGB3, PCSK5, PDC, PDE4D, PDZD2, PHC2, PHOX2B, PLEKHM3,
POLR2A, POU4F2, POU6F1, POU6F2, PPFIA2, PPP1R9A, PRICKLE4, PRIMPOL, PRRC1, PSMA2, PSPH, PTGFR, PTGFRN, RAB2B, RAB36, RADIL, RCAN1, RNF152, RNU6-19P, RNU6-31P, RNU6-71P, ROPN1, RPA3, RPLP0P2, RPP40,
RTL3, RTL9, RUFY1, RUNX1T1, S100A13, SALL2, SCN4B, SEC14L3, SEL1L, SEMA6D, SFR1, SH3D19, SH3RF3-AS1, SKIDA1, SLC38A1, SLC9A9-AS1, SLIRP-OT1, SLITRK2, SMAD6, SNAR-F, SNORD97, SNX10, SOX5, SPRY1, SPTA1,
SRRM4, SRSF9, SSH3, ST20-AS1, STARD13-AS, STOML2, TBC1D21, TBXAS1, TCF4, TCHH, TCP11L2, TEK, TENM3-AS1, TENT4A, THAP6, TLCD5, TMEM117, TMEM132E, TMEM169, TMEM178A, TMEM200A, TNRC6A, TOX, TRHR, TRPC5,
TRPV1, UBE2B, UBE2E1, UBE2T, UNC5A, UNCX, USH1C, USP43, UST, VANGL2, VSTM2A, WDPCP, WNT3, XRCC6, ZBTB20, ZCWPW1, ZDHHC9, ZFAND6, ZNF277, ZNF536, ZNF608, ZRANB2-DT, ZSWIM8-AS1

Regulator: ALX1 (ALX homeobox 1)
